# Kabuki syndrome

Organism: Caenorhabditis elegans
Source: Alliance of Genome Resources disease annotations
Evidence codes: IEA electronic annotation

A syndrome characterized by multiple congenital anomalies and mental retardation. Other characteristics include a peculiar facial gestalt, short stature, skeletal and visceral abnormalities, cardiac anomalies, and immunological defects.

Associated genes (3):
- jmjd-3.2 (JmjC domain-containing protein): implicated via orthology, IEA based on KDM6A (Hsa), Kdm6a (Mmu)
- utx-1 (JmjC domain-containing protein): implicated via orthology, IEA based on KDM6A (Hsa), Kdm6a (Mmu)
- set-16 (PHD-type domain-containing protein): implicated via orthology, IEA based on KMT2D (Hsa), Kmt2d (Mmu), kmt2d (Dre)

Identifier: DOID:0060473
Synonyms: Kabuki make up syndrome; Kabuki makeup syndrome; KMS; Niikawa-Kuroki syndrome
Parent terms: is a syndrome; is a vestibular disease; is a hematopoietic system disease; is a Multiple Abnormalities
